# ZNF544 (zinc finger protein 544)

Organism: Homo sapiens
Source: TFLink, small- and large-scale evidence

Targets (3):
- FBXO44 (F-box protein 44)
- BCL7C (BAF chromatin remodeling complex subunit BCL7C)
- TOM1 (target of myb1 membrane trafficking protein)
